Disease: Spinocerebellar Ataxia 49
Species: Rattus norvegicus
Database: Rat Genome Database disease ontology annotations
Description: An autosomal dominant neurologic disorder characterized initially by gait abnormalities, gaze-evoked nystagmus, and hyperreflexia. Caused by heterozygous mutation in the SAMD9L gene on chromosome 7q21.
Identifier: DOID:9000646
Synonyms: SCA49
Parent terms: is a autosomal dominant cerebellar ataxia
Evidence codes: ISO sequence orthology

Genes annotated directly (1):
- Samd9l (sterile alpha motif domain containing 9 like): ISO from OMIM; ISO from ClinVar PMID:25741868
